Gene set: EWS-FLI1-20517297-SK-N-MC-HUMAN
Species: Homo sapiens
Database: Harmonizome dataset ChEA Transcription Factor Binding Site Profiles
Study: PMID:20517297
Set type: transcription factor binding site profile
Association: gene-transcription factor binding site profile associations from low-throughput or high-throughput transcription factor functional studies
Measurement: association by data aggregation

Genes (566):
EEFSEC SBNO1 MIR1296 DAPK2 SNAI2 IL17F ZNF365 GLUL DCAF4 NIT1 S1PR5 SLCO5A1 CDC42SE2 PYCR3 KMT2E FAM156A CCNQ TENT2 PRR11 CANT1 ADRB3 SDHAP2 ANGPTL4 KDM4A PRMT6
LOC100303749 PPP4R1 XKR6 SDHAP1 CD84 SLA HTT ITGA4 GNG10 TSLIG3A NPM2 PSKH2 TPTE2 TGFBR3 MYO1F MICALL1 PLPP5 GHRHR PLA2G4F TRIQK DYNLT2B SOX17 ARL17B ZHX2 CDV3
PAK2 GFM1 RSPO2 TENT5A OLFML3 MAN2B1 SNAR-I MIR1205 TNP2 PROSER2 CEP164 CRBN GLI3 CSHL1 CHRM3 DCSTAMP TRIM35 CP ALK CYP2R1 SNHG6 EPAS1 EML3 TMEM131L MVB12A
MDGA1 PNMA2 ZFP41 PDSS1 ENPP1 SPG21 SLC41A2 BLOC1S5 CPQ TMEM47 SLC71A3P PWP1 CUX2 ATF2 DNAJC12 ANXA13 AGPAT3 CCK PRUNE2 RAB11FIP1 ST3GAL1 WHRN FETUB IFT43 MIR1204
TMEM117 LRFN2 SHISA7 EXD2 TM4SF4 NEK5 TCHP FRS2 SERPINA12 GPAA1 ASAP1-IT1 FGF9 CCDC50 DNASE1L3 RORA CRYBB2 LOXL2 TSGA13 NOTO HAND2-AS1 GJA4 MGLL DPH6 TXNRD3 IMPG2
RBBP6 PPP1R12A BHLHE22 ABHD2 ALDH5A1 TMEM174 STK3 ARHGEF6 TUBB7P PROSER3 MEX3B ACOX1 ZDHHC17 VPS37D CFAP126 TRHR KRTDAP LOC340074 LOC643406 ZNF829 SCARNA6 GOLGA6B HCN1 ETFB CHRNB3
GSDMD LIMK1 KAT6A SEPSECS IL17A TMEM150C CDON SHROOM3 ZNF566 LGALS3BP GLS2 RELB MTUS1 JPH1 XPO7 ADRA2C TESPA1 SHF CCDC13 CATSPERQ ZHX1 ICA1 PRMT9 LRP1 RSPH6A
MIR661 SLC9A8 EEF1A1P9 NCSTN MZT1 PRDX6 TOX4 MYC MED4 PIAS1 CEP57 TACO1 NDRG1 FER1L6 CCL3 ZNF252P-AS1 STON1 ZNF717 ADSS1 EIF4EBP3 HMHB1 OR6C75 PARP11 CARS1 KRT3
MYORG CAMKK2 TNIK CENPF PHF20L1 MIR491 PRKDC ATG16L2 FLVCR2 LRRC15 FZD2 ABHD13 EDDM3A TBC1D3 SPATC1 SPRED2 MSC MYO7B RAB33B OR4A5 PALLD PI15 JUND LETM2 ZFP64
GTF2H1 MIR1208 CCDC7 BDKRB2 ANKRD20A3P ST8SIA3 MDGA2 TDRP MTSS1 HIVEP3 ZNF697 CRISPLD1 SLC26A3 CPEB2 INPP5B PPP3CC TNFSF8 KRT222 DNAJC10 CYP11B2 ADAMTS2 CBX6 KRT8 PRDM14 ZNF517
FAM13A IMMP2L SPA17 GTF2A1L FAM50B VPS13B C17orf78 SENP2 FBXO16 ITGB2 SIRPA CER1 LOC340357 MIR16-1 TMEM106A SGK3 RBM44 SNTG1 PRAG1 RGS16 SYBU ACAP2 NKX2-2 RNASE1 C2CD4B
RGS22 BOD1L2 CALML4 TTC29 WRN DANCR EIF4E3 MIR920 SMARCA4 SPSB4 ZFYVE26 TNKS IGSF10 GPR149 INTS8 BEND6 TRAF6 PIP4P2 NAA38 ZNF648 KBTBD11 CTLA4 GKN2 FAS CSTB
UHMK1 SLC26A4 COL19A1 DMAC2L EGFEM1P VSTM1 LINC00207 SNAP25 ADAM32 EXOSC9 SH3BP4 MRPL47 PEBP4 FCHSD2 CHMP7 BRCA2 PGC BCL6 HDHD2 GPIHBP1 TSPYL5 SLC30A8 KCNMB2 NBR1 SH3GLB2
NEDD1 HS3ST4 ZBTB32 RNF141 H4C7 KATNIP ANKRD50 GJA3 PPM1A ZSWIM2 STMN4 UROC1 MTERF3 POLR2K DNAJC15 RSRP1 BPNT2 FAM186B PPIAL4G COX6A1 KLF10 COMMD9 PLAT ABTB2 RAPH1
ZNF483 NRG1 MIR944 SACK1D NCOA2 GYG2 MYO18B NSG2 ADGRA2 MICAL3 BASP1 SDHAF1 NECTIN2 ABCD4 SRSF12 ZNF703 PFDN2 TRAPPC9 ATG2B MSX2 PLPP6 ZNF706 MAFA RBPMS FBXL12
GSR FMNL1 ZFYVE16 DENND1C MICU3 TCTN1 RPS9 CEBPB ATP11A SHOX2 RAVER2 IFT25 MRPL13 RWDD4 PTDSS1 MRGPRD RBM47 TPCN2 GDF6 SGCG ETF1 ZNF846 MIPOL1 LPIN1 GPR39
NBR2 NDUFA3 BAG4 HYAL6P CCDC47 ORC2 RNU12 SLC32A1 GRAMD4 THAP5 APAF1 POC5 PITX2 TTC23 ST3GAL4 PPP1R3B FABP5 MUC13 NEU2 LIG4 DLAT ERLIN2 PAPSS1 EYA1 ASPH
CATSPERT CCN4 PTHLH CPVL F2R EPHB1 MYOM2 DDAH1 TNFRSF10B SLFNL1 DEFB110 CACNG7 LRRCC1 AP3S2 NMT1 ZNF595 SHE NCALD NKX2-6 NPHP3-AS1 RFLNA CTH CYP11B1 AGPAT5 UQCRB
FLRT2 PVT1 GSDMC DDO SP100 XKR3 COL14A1 C9orf152 ASH2L LAMTOR5 CYP20A1 PNOC AASS PRKCA STARD3 CRLS1 BRMS1L GADL1 TKFC TGFBI TM4SF19 STAT4 PTGS1 LOC100130264 SH2D3A
C10orf71 CTNND2 ASTE1 COLGALT2 MOS GTF3C3 PELI2 TBC1D3B PBK ALG9 KLHL38 RAD54B CHIC2 DLEU2L PEX26 DPYSL2 SMYD2 MRPS33 USP13 CLVS1 LINC00589 MATN2 SARDH SVIL FXR1
CHP2 MRPL21 LYZL4 ARC KLHDC10 DARS2 SPATA2 TNC DNM1 PHYHD1 HARBI1 ARX MLF1 KIF12 YIPF1 MYL12B TMEM79 OCIAD1 KLHDC7A ALPL BATF MYO1D EIF3E NHERF1 MIR124-1
AQP8 TSPAN2 SIPA1 KHDC1 TSEN15 AKAP8 CLDN23 LOC100379224 SPEG SELPLG APCDD1 TMIGD1 SYNPO ETV6 ITGA11 DECR1 CASP3 KIF4B LMBRD2 TLL1 NFIA COL27A1 KDM5B ZNF572 MTMR9
CYRIB KCTD16 BRF2 LYVE1 DSCAM UBE2Q2 SEPTIN7 MBD2 RNASE12 DNAH14 IL2RB ARSD HDAC9 ZNF395 PDE4B VRTN
